Compound: guanethidine
Species: Homo sapiens
Database: DrugCentral

Targets (7):
- ADRA2B (adrenoceptor alpha 2B): gpcr
- ADRA1A (adrenoceptor alpha 1A): gpcr
- ADRA1B (adrenoceptor alpha 1B): gpcr
- ADRA1D (adrenoceptor alpha 1D): gpcr
- SLC6A2 (solute carrier family 6 member 2): substrate; mechanism of action; transporter
- ADRA2C (adrenoceptor alpha 2C): gpcr
- ADRA2A (adrenoceptor alpha 2A): gpcr
